Organism: Homo sapiens
Source: Orphanet rare diseases and associated genes

Associated genes (1):
- GH1 (growth hormone 1): disease-causing germline mutation(s), PMID:19762173 PMID:22139958

Disease: Isolated growth hormone deficiency type IB
Identifier: ORPHA:231671
Parent terms: is a Non-acquired isolated growth hormone deficiency
